Organism: Mus musculus
Source: NCI-Nature Pathway Interaction Database, Enrichment Map gene sets
Note: members projected from human orthologs

Genes (60):
Abca3 Anp32a Ap1b1 Apbb1 Atp5pf Axin2 Brca1 C3 Calcoco1 Ccnd1 Cd82 Cebpb Chuk Col18a1 Ctsd Ddx17 Ddx54 Dscam Ebag9 Ep300 Esr1 Esr2 Greb1 Hdac1 Hdac4
Hsf2 Jun Lcor Lmo4 Med1 Mpg Mta1 Myc Ncoa1 Ncoa2 Ncoa3 Ncoa7 Ncor1 Ncor2 Ndufv3 Nedd8 Nr0b1 Nr0b2 Nrip1 Pcna Pdia2 Pgr Phb2 Pou4f1 Pou4f2
Prdm15 Prl Safb Smad4 Sra1 Stat5a Trim59 Uba3 Ube2m Xbp1

Pathway: Validated nuclear estrogen receptor alpha network
